Noonan syndrome-like disorder with loose anagen hair
Homo sapiens, Rat Genome Database disease ontology annotations

A RASopathy that is characterized by macrocephaly, high forehead, wide-set eyes or hypertelorism, palpebral ptosis, and low-set and posteriorly rotated ears, pluckable, sparse, thin and slow-growing hair, frequent congenital heart defects, darkly pigmented skin with eczema or ichthyosis, short stature and developmental delay.

Identifier: DOID:0080691
Synonyms: Noonan-like syndrome with loose anagen hair
Parent terms: is a RASopathy; is a loose anagen hair syndrome; is a Noonan Like Syndrome
Child terms with annotated genes: Noonan syndrome-like disorder with loose anagen hair 1 (1); Noonan syndrome-like disorder with loose anagen hair 2 (1)
Evidence codes: IAGP association of genotype and phenotype

Genes annotated directly (2):
- PPP1CB (protein phosphatase 1 catalytic subunit beta): IAGP from ClinVar PMID:25741868
- SHOC2 (SHOC2 leucine rich repeat scaffold protein): IAGP from ClinVar; IAGP from ClinVar PMID:22670144
